Organism: Mus musculus
Source: MSigDB 2026.2.Mm, Mammalian Phenotype Ontology

Members (13):
- Hsd11b2 (hydroxysteroid 11-beta dehydrogenase 2)
- Scnn1b (sodium channel, nonvoltage-gated 1 beta)
- Pomc (pro-opiomelanocortin-alpha)
- Wnk4 (WNK lysine deficient protein kinase 4)
- Cyp11a1 (cytochrome P450, family 11, subfamily a, polypeptide 1)
- Agt (angiotensinogen)
- Tgfb1 (transforming growth factor, beta 1)
- Star (steroidogenic acute regulatory protein)
- Slc4a5 (solute carrier family 4, sodium bicarbonate cotransporter, member 5)
- Slc5a2 (solute carrier family 5 (sodium/glucose cotransporter), member 2)
- Mc2r (melanocortin 2 receptor)
- Cyp2c23 (cytochrome P450, family 2, subfamily c, polypeptide 23)
- Cyp11b2 (cytochrome P450, family 11, subfamily b, polypeptide 2)

Gene list: MP_DECREASED_CIRCULATING_ALDOSTERONE_LEVEL
decreased in the blood concentration of the hormone that is secreted by the adrenal cortex and regulates sodium conservation and potassium secretion in the distal renal tubule
Exact source: MP:0002667
